Organism: Caenorhabditis elegans
Source: Alliance of Genome Resources disease annotations
Evidence codes: IEA electronic annotation

Associated genes (1):
- hlh-30 (Helix-loop-helix protein 30): implicated via orthology, IEA based on MITF (Hsa)

Disease: Tietze's syndrome
A cartilage disease that is characterized by localized tenderness and non-suppurative swelling, typically associated with the 2nd or 3rd costal cartilages unilaterally caused by inflammation of one or more of the costal cartilages and that has symptom anterior chest pain.
Identifier: DOID:14021
Synonyms: costal chondritis; costalchondritis; costochondral junction syndrome; costochondritis; slipping rib syndrome; Tietze's disease
Parent terms: is a cartilage disease; is a syndrome
